Organism: Homo sapiens
Source: ChEA3 tissue library, urinary
Content: genes co-expressed with the factor in samples of this tissue

Co-expressed genes (300):
GALR1, KIR3DX1, HNRNPA1P54, RP11-169L17.3, OLA1P3, C12orf76, KIAA2012, CYB5R5, RP11-307A17.2, C2orf81, CFAP107, RP5-1000K24.2, SLC27A5, TMEM236, KCNB1, NWD1, OR7D2, ZNF774, WTIP, AP4S1, KIF6, RILPL2, PPP5D1P, RP11-111M22.2, NPFFR1,
ZNF470, NOS2P3, SAG, HELB, CCDC125, SLC24A4, CCDC122, RP11-74M13.4, OPRD1, CLN5, DELEC1, GNRHR2, KCNA7, MYLK3, ZNF200, ZKSCAN3, MTO1, KIAA1328, RP11-10O17.1, FAM186A, FAM221A, C8orf34, KLRD1, GOLGA6L22, RP11-386I23.1,
PXMP4, PLEKHD1, SLC26A8, SLC25A45, AGBL1, CRYBB2P1, TMEM182, ZBTB8B, CEP43, TCEANC2, PAAF1, KCTD19, SPP2, LCN15, ZNF347, ALG11, CFAP92, ZNF788P, ZNF429, CCDC30, TOGARAM2, C4BPB, INO80C, SOD2, CA5B,
HINFP, ZNF670-ZNF695, PCDHA9, MYCBPAP, FAM9C, TTC16, USP29, CHRNB4, RP11-526A4.1, ADGRD2, DNAH2, RP11-586D19.1, CIMIP5, PRLHR, DMBT1L1, REDIC1, L2HGDH, SLC4A8, SLC4A5, CLLU1, CORIN, ORC4, RAD51D, RPAP2, TCF23,
MOGAT3, CTD-2206N4.4, SV2C, CSMD3, RP11-44F14.1, GPR82, STRC, RNFT2, ZNF26, WHAMMP2, ZNF674, NIBAN3, ZNF793, ZNF506, PARP15, ALG9, EYS, PCDHA4, TTC7B, ZNF843, OR7E94P, PRDM7, GPR26, ZNF549, C5AR2,
NOPCHAP1, XPNPEP3, PDE12, CTD-2554C21.2, SLC25A53, MYH7B, AC004813.1, SEPTIN14, AF111168.1, EFCAB5, C4orf36, NLRP12, PDE6A, BCAS4, CASP16P, CRX, WDR31, GFOD2, ZNF568, ZNF556, ACBD7, ZNF490, CHST6, CYP1A2, DNAH3,
ZC3H12D, LY9, SSTR2, COL20A1, HOATZ, SULT1B1, FBXO48, SLFN12L, RP11-455G16.1, RP11-15G8.1, DRAXIN, LRTOMT, MED9, AC008072.1, ZNF519, RP11-551L14.4, CTD-3006G17.2, MEFV, RP1-76C18.1, MIPOL1, GK5, CFAP97D1, TMEM212, ZNF665, STK33,
HTN1, ZNF169, SVOP, SERPINA10, HTN3, GTF2IP7, ASZ1, ZNF273, KCNE4, AL023806.1, SPATA6L, OR51E2, CEACAM8, WHAMMP3, FTO, BLOC1S6, LRRTM4, LCLAT1, ZNF37BP, DNAL1, FAM227A, ZSCAN30, TAF8, GLB1L3, FGF13,
FRMPD2, DCDC1, KCNMB1, IL12RB1, ZC3H11D, OPRM1, ELMOD3, WDPCP, SFT2D2, SLC35D4, ADCY2, CDKL5, EFCAB6, IARS2P1, SNX29P2, GRM4, PCDHGA8, CLN3, TMEM239, PRSS40A, GRAMD4P3, BEND2, A1BG, CYSLTR1, ASB18,
METTL21A, CTB-134H23.3, CYP2B7P, FAM241A, ZNF726, LYRM7, HTRA4, AGBL4, GRM6, TRABD2A, CATSPERB, KCNV1, LINC02898, UNC80, POU5F1B, FAM9B, CSPG4P12, ATXN3, MLANA, SEC14L5, CCDC27, CDC20B, ASB3, MTRFR, SPN,
MRPS17P1, FRRS1L, ARL11, HAMP, GABRG3, PTGES3L, CNDP1, AC008132.13, DRC8, GADL1, ZNF675, RPLP0P2, AC073333.1, CFAP69, RPS6KA5, PABIR3, NUBPL, SLC19A4P, RDH16, CYB5R4, ZDHHC15, TBC1D27P, BCL2L14, P2RX5-TAX1BP3, OTUD6A,
ADAMTSL3, RBM22P2, ZNF70, EPPIN, SCAI, C1orf167, TLCD2, COX18, RP1-217P22.2, MS4A10, AKR1B15, RP11-286N22.8, ZNF765, POLN, ZNF829, C12orf60, XKR4, RP11-266L9.1, LGI1, ARSG, C3orf62, ZNF835, NEDD4, CTD-2521M24.4, NCMAP

Transcription factor: CTCFL (CCCTC-binding factor like)
